17426248-TableS2b
Homo sapiens, Harmonizome dataset GeneSigDB Published Gene Signatures

Study: PMID:17426248
Link: http://genesigdb.org/genesigdb/signaturedetail.jsp?signatureId=17426248-TableS2b
Set type: PubMedID
Association: gene-PubMedID associations by PubMedID of publication reporting gene signature
Measurement: association by data aggregation

Genes (72):
- ZNF516 (zinc finger protein 516)
- DOK6 (docking protein 6)
- ME2 (malic enzyme 2)
- CBLN2 (cerebellin 2 precursor)
- RAX (retina and anterior neural fold homeobox)
- FECH (ferrochelatase)
- KDSR (3-ketodihydrosphingosine reductase)
- NETO1 (neuropilin and tolloid like 1)
- MBP (myelin basic protein)
- SERPINB3 (serpin family B member 3)
- ZNF532 (zinc finger protein 532)
- LMAN1 (lectin, mannose binding 1)
- SEC11C (SEC11 homolog C, signal peptidase complex subunit)
- ALPK2 (alpha kinase 2)
- TCF4 (transcription factor 4)
- PIGN (phosphatidylinositol glycan anchor biosynthesis class N)
- SERPINB10 (serpin family B member 10)
- CDH20 (cadherin 20)
- STARD6 (StAR related lipid transfer domain containing 6)
- TMX3 (thioredoxin related transmembrane protein 3)
- ATP8B1 (ATPase phospholipid transporting 8B1)
- NARS1 (asparaginyl-tRNA synthetase 1)
- DYNAP (dynactin associated protein)
- SMAD4 (SMAD family member 4)
- MC4R (melanocortin 4 receptor)
- CXXC1 (CXXC finger protein 1)
- TIMM21 (translocase of inner mitochondrial membrane 21)
- MALT1 (MALT1 paracaspase)
- SERPINB12 (serpin family B member 12)
- ZCCHC2 (zinc finger CCHC-type containing 2)
- SERPINB2 (serpin family B member 2)
- RELCH (RAB11 binding and LisH domain, coiled-coil and HEAT repeat containing)
- SOCS6 (suppressor of cytokine signaling 6)
- CNDP1 (carnosine dipeptidase 1)
- CPLX4 (complexin 4)
- VPS4B (vacuolar protein sorting 4 homolog B)
- CFAP53 (cilia and flagella associated protein 53)
- PTGR3 (prostaglandin reductase 3)
- GRP (gastrin releasing peptide)
- SERPINB7 (serpin family B member 7)
- SERPINB4 (serpin family B member 4)
- DSEL (dermatan sulfate epimerase like)
- ST8SIA3 (ST8 alpha-N-acetyl-neuraminide alpha-2,8-sialyltransferase 3)
- SERPINB11 (serpin family B member 11)
- TXNL1 (thioredoxin like 1)
- ZNF236 (zinc finger protein 236)
- RTTN (rotatin)
- MYO5B (myosin VB)
- CCDC102B (coiled-coil domain containing 102B)
- FBXO15 (F-box protein 15)
- RAB27B (RAB27B, member RAS oncogene family)
- CCDC68 (coiled-coil domain containing 68)
- CNDP2 (carnosine dipeptidase 2)
- BCL2 (BCL2 apoptosis regulator)
- ELAC1 (elaC ribonuclease Z 1)
- MBD1 (methyl-CpG binding domain protein 1)
- RNF152 (ring finger protein 152)
- SERPINB8 (serpin family B member 8)
- CDH7 (cadherin 7)
- PHLPP1 (PH domain and leucine rich repeat protein phosphatase 1)
- TSHZ1 (teashirt zinc finger homeobox 1)
- SERPINB5 (serpin family B member 5)
- ONECUT2 (one cut homeobox 2)
- CDH19 (cadherin 19)
- POLI (DNA polymerase iota)
- SERPINB13 (serpin family B member 13)
- NEDD4L (NEDD4 like E3 ubiquitin protein ligase)
- CD226 (CD226 molecule)
- ZNF407 (zinc finger protein 407)
- CCBE1 (collagen and calcium binding EGF domains 1)
- GALR1 (galanin receptor 1)
- PMAIP1 (phorbol-12-myristate-13-acetate-induced protein 1)
